# positive regulation of catecholamine secretion

Organism: Rattus norvegicus
Source: Gene Ontology annotations
Aspect: biological process
Evidence codes: IDA direct assay; IMP mutant phenotype; ISO sequence orthology

Any process that activates or increases the frequency, rate or extent of the regulated release of a catecholamine.

Genes annotated directly (5):
- Adora2b (adenosine A2B receptor): involved in, IMP PMID:18823369
- Grk2 (G protein-coupled receptor kinase 2): involved in, IDA PMID:18223549
- Kcnb1 (potassium voltage-gated channel subfamily B member 1): involved in, IDA PMID:20484665
- Pink1 (PTEN induced kinase 1): acts upstream of or within, ISO
- Stx1a (syntaxin 1A): involved in, IDA PMID:20484665

Further genes annotated to more specific terms (15):
Agt, Cartpt, Chrnb2, Cxcl12, Grm5, Htr6, Npy2r, Oprk1, Oxt, Oxtr, Pcp4, Plcd1, Rtn4, Slc18a1, Syt1

Identifier: GO:0033605
Synonyms: up regulation of catecholamine secretion; up-regulation of catecholamine secretion; upregulation of catecholamine secretion
Parent terms: is a regulation of catecholamine secretion; is a positive regulation of amine transport; is a positive regulation of secretion by cell
Regulates: positively regulates catecholamine secretion
Child terms with annotated genes: positive regulation of norepinephrine secretion (7); positive regulation of epinephrine secretion (1); positive regulation of dopamine secretion (11)
